# cell-cell recognition

Organism: Rattus norvegicus
Source: Gene Ontology annotations
Aspect: biological process
Evidence codes: IEA electronic annotation; ISO sequence orthology

Cell recognition between cells. May involve the formation of specialized cell junctions.

Genes annotated directly (1):
- St6galnac6 (ST6 N-acetylgalactosaminide alpha-2,6-sialyltransferase 6): acts upstream of positive effect, ISO | involved in, IEA

Genes annotated directly: involved in, ISO (15):
Pcdha1, Pcdha10, Pcdha11, Pcdha12, Pcdha13, Pcdha2, Pcdha3, Pcdha4, Pcdha5, Pcdha6, Pcdha7, Pcdha8, Pcdha9, Pcdhac1, Pcdhac2

Further genes annotated to more specific terms (74):
Acr, Adam1a, Adam1b, Adam2, Adam3, Adam32, Adam5, Aldoa, Arsa, Atp8b3, B4galt1, C4bpa, Ccl19, Ccl21, Cct2, Cct3, Cct4, Cct5, Cct6a, Cct7, Cct8, Cd2ap, Cd6, Cd81, Cd9,
Clgn, Dcst1, Dcst2, Dlg1, Dock2, Dock8, Ephb1, Fer1l5, Fetub, Frey1, Garin3, Git1, Glipr1l1, H1f6, Hspa1a, Hspa1b, Hspa1l, Izumo1, Izumo1r, Ly6k, Lypd4, Msn, Nck2, Pcsk4, Prf1,
Prss37, Prss55, Smcp, Spa17, Spaca3, Spaca4, Spaca6, Spag6l, Spesp1, Tcp1, Tex101, Tmem81, Tmprss12, Tnp2, Ubap2l, Vdac2, Zan, Zp1, Zp2, Zp3, Zp3r, Zp4, Zpbp, Zpbp2

Identifier: GO:0009988
Parent terms: is a cell recognition
Child terms with annotated genes: immunological synapse formation (14); sperm-egg recognition (60)
